glycine transmembrane transporter activity
Homo sapiens, Harmonizome dataset GO Molecular Function Annotations 2023

Catalysis of the transfer of glycine from one side of a membrane to the other. Glycine is aminoethanoic acid. (Gene Ontology, GO_0015187)

Link: http://amigo.geneontology.org/amigo/term/GO:0015187
Set type: molecular function
Association: gene-molecular function associations from curated gene annotations
Measurement: association by literature curation

Genes (10):
SLC25A38, SLC32A1, SLC36A1, SLC36A2, SLC36A3, SLC38A1, SLC38A5, SLC6A2, SLC6A9, SLC7A8
